Gene set: transformation
Species: Homo sapiens
Database: Harmonizome dataset GeneRIF Biological Term Annotations
Set type: biological term
Association: gene-biological term associations from literature-supported statements describing functions of genes
Measurement: association by literature curation

Genes (873):
ABCA1, ABCB1, ABCG2, ABL1, ACHE, ACIN1, ACTA1, ACTA2, ADAT2, ADCYAP1R1, ADH1A, ADIPOR1, ADIPOR2, ADRA1B, AGAP2, AGT, AHR, AICDA, AKAP13, AKR1B10, AKR1C1, AKR1D1, AKT1, AKT2, ALDH1A1,
ALK, ANAPC5, ANAPC7, ANGPT1, ANGPT2, ANGPTL1, ANPEP, ANXA1, APAF1, APC, APEX1, APOH, AQP1, AR, ARHGEF16, ARID1A, ARL6IP5, ARNT, ARSB, ASXL1, ATAD3A, ATF2, ATG3, ATM, ATP2A1,
ATP2A2, AURKA, AURKC, AXL, AZIN1, BAG1, BATF2, BAX, BCAM, BCAR1, BCL11B, BCL2, BCL6, BCORL1, BCR, BDKRB1, BECN1, BIN1, BIRC5, BMI1, BMP4, BRAF, BRCA1, BRF1, BSG,
BTG2, BTK, BTRC, BUB1B, CA3, CADM1, CALML3, CALR, CAPNS1, CASP3, CASP8, CAST, CAV1, CBL, CBY1, CCL5, CCN1, CCN2, CCNA2, CCND1, CCND2, CCND3, CCNE1, CCNT1, CD177,
CD19, CD34, CD3E, CD3G, CD40, CD44, CD7, CD82, CD9, CD99, CDA, CDC25A, CDC25B, CDC42, CDC6, CDCP1, CDH1, CDK1, CDK2, CDK2AP1, CDK4, CDK6, CDK8, CDK9, CDKN1A,
CDKN1B, CDKN2A, CDKN2B, CDKN3, CDX1, CDX2, CEACAM1, CEACAM6, CEACAM8, CEBPA, CEBPB, CFLAR, CFTR, CHD1L, CHEK1, CHKA, CHRNA9, CIP2A, CKB, CLDN1, CLDN3, CLDN4, CLDN7, CLEC14A, CLU,
CMA1, CMTM8, CREB1, CREBBP, CRIPTO, CRK, CRKL, CRLF2, CRTC2, CSF2, CSF3, CSF3R, CSNK1E, CSNK2A1, CTBP1, CTNNA1, CTNNB1, CTSB, CTSD, CTSH, CUL7, CX3CR1, CXCL12, CXCL8, CXCR4,
CYGB, CYP19A1, CYP1A2, CYP24A1, CYP26A1, CYP27A1, CYP27B1, CYP2A13, CYP2W1, CYP3A4, DAPK1, DAXX, DCN, DDIT3, DDIT4, DDX3X, DEFA4, DEFB4A, DEK, DIAPH1, DIRAS3, DKK1, DKK3, DLC1, DLG1,
DLK1, DLX4, DLX6, DMBT1, DMRT1, DND1, DNMT1, DNMT3B, DOT1L, DPP4, DSC2, DUSP1, DUSP16, E2F1, EAPP, EBAG9, EDA2R, EEF1D, EGF, EGFR, EIF4E, EIF4E3, EIF4EBP1, ELAVL1, ELF3,
ENAH, ENO1, EPAS1, EPB41L3, EPHA2, EPHA4, EPO, ERBB2, ERBB3, ERCC1, ERCC2, ERCC4, EREG, ERG, ESPL1, ESR1, ESRRA, ETV1, ETV6, EWSR1, EXOC2, EXOC8, EXT1, EXT2, EZH2,
EZR, FABP7, FAM193B, FAS, FASLG, FBH1, FBXO28, FBXW7, FFAR2, FGF2, FGFR1, FGFR2, FGFR3, FHIT, FHL2, FLCN, FLI1, FLOT2, FLT3, FN3K, FOLH1, FOS, FOXM1, FOXO1, FOXO3,
FOXP1, FOXP3, FSCN1, FUS, FUT8, GADD45B, GALR1, GATA1, GATA2, GATA4, GATA6, GGCT, GH1, GIPC1, GIT1, GKN1, GLO1, GNA12, GNA15, GNAI3, GNAQ, GNL3, GOLM1, GPI, GPR65,
GREM1, GRM1, GSK3A, GSK3B, GUCY2C, H19, H2AX, HCK, HDAC2, HDAC3, HDAC6, HGF, HIF1A, HLA-A, HLA-DRB5, HLA-E, HLA-G, HLTF, HMGA1, HMGA2, HNF4A, HNRNPA1, HOTAIR, HOXA1, HOXA9,
HOXB13, HRAS, HSD11B2, HSF1, HSP90AA1, HSPA14, HSPA4, HSPA5, HSPD1, HYAL2, ICAM1, ID1, IDH1, IDH2, IER3, IFNB1, IGF1, IGF1R, IGF2BP3, IGF2R, IGFBP4, IGFBP5, IGFBP7, IKBKB, IKBKE,
IKZF1, IL1A, IL23R, IL2RA, IL33, IL4, IL6, IL6R, IL9, IL9R, ILF3, ILK, INHBA, INSR, INTS6, IRF4, IRF5, IRF6, IRF7, IRF8, IRS1, IRS2, ISG15, ITGAL, ITGAV,
ITGB1, ITGB2, ITGB8, JAG1, JAK1, JAK2, JARID2, JDP2, JUN, KAT2A, KAT8, KCNH2, KDM3A, KDR, KHDRBS1, KIF2C, KIF5B, KISS1, KIT, KITLG, KLF4, KLK3, KLRK1, KMT2A, KRAS,
KRT17, KRT18, KRT8, L1CAM, L1RE1, LAMP2, LAPTM4B, LATS2, LCK, LEF1, LEFTY1, LEP, LEPR, LETMD1, LGALS1, LGALS3, LIFR, LIN28A, LIN28B, LIN9, LIPG, LOX, LOXL2, LRPAP1, LSM1,
LTB4R2, MAD1L1, MAD2L1, MAF, MAFB, MAML2, MAP2K1, MAP2K2, MAP2K5, MAP3K11, MAP3K8, MAP4K4, MAPK1, MAPK12, MAPK14, MAPK15, MAPK3, MAPK7, MAPK8, MAX, MC1R, MCM2, MCM5, MDK, MDM2,
MECOM, MEF2B, MEF2C, MEIS1, MEST, MET, MGMT, MICB, MIR106B, MIR10A, MIR125B1, MIR133B, MIR135A1, MIR142, MIR146A, MIR152, MIR155, MIR15A, MIR16-1, MIR17, MIR182, MIR193A, MIR195, MIR200A, MIR200C,
MIR203A, MIR21, MIR25, MIR27A, MIR34A, MIR34B, MIR378A, MIR494, MIR503, MIR93, MIRLET7A1, MIRLET7C, MITF, MKI67, MLF1, MLH1, MLLT1, MLLT10, MLLT3, MME, MMP13, MMP19, MMP2, MMP7, MMRN2,
MPL, MRTFA, MRTFB, MSH2, MSH3, MSLN, MSR1, MTA1, MTBP, MTDH, MTM1, MTOR, MUC1, MUC2, MUC4, MUC5AC, MUC6, MVP, MYB, MYC, MYCN, MYD88, MYOCD, NANOG, NBN,
NCR1, NCR2, NCR3, NDUFA13, NEDD8, NEK2, NEK6, NET1, NEWENTRY, NF1, NF2, NFE2L2, NFIB, NFKB1, NFKB2, NFKBIA, NKX2-2, NLRP7, NME1, NMNAT1, NOG, NOS2, NOTCH1, NOTCH3, NOX1,
NOX4, NPM1, NR1H3, NR3C1, NR4A1, NR4A3, NRAS, NREP, NRP1, NTRK1, NTRK2, NTRK3, NUP98, NUPR1, OAZ1, OCLN, ODC1, OGG1, PAK1, PALB2, PAM16, PAPPA, PARK7, PARP1, PAWR,
PAX3, PAX5, PAX8, PBK, PBLD, PCA3, PCBP1, PCNA, PCSK5, PDCD1, PDCD4, PDGFA, PDGFB, PDGFRB, PDPK1, PDPN, PEBP1, PER1, PER2, PHB1, PIK3CA, PIK3CB, PIK3CD, PIK3CG, PIK3R1,
PIM1, PIM2, PIN1, PKM, PKP3, PLAU, PLD1, PLEC, PLK1, PML, POLB, POPDC1, POSTN, POT1, POU5F1, PPARG, PPARGC1A, PPM1A, PPM1D, PPP1CA, PPP2R2B, PPP2R2C, PRDX1, PRDX2, PRDX3,
PRKAA1, PRKACA, PRKAR1A, PRKAR2B, PRKCD, PRKCI, PRKDC, PRL, PROC, PROM1, PROX1, PRUNE2, PSCA, PSMB9, PTBP1, PTEN, PTGS2, PTH, PTH1R, PTHLH, PTK2, PTPN11, PTPN14, PTPN6, PTPRC,
PTPRJ, PTTG1, PXN, RAB11A, RAC1, RAD21, RAD50, RALA, RALB, RALBP1, RAN, RAP1A, RAP1GAP, RAPGEF1, RARA, RASGRF1, RASGRF2, RASGRP1, RASGRP2, RASSF1, RASSF5, RB1, RBBP4, RBL1, RBM3,
RBPJ, RCAN1, REG4, RELA, REST, RET, RGS2, RHBDD3, RHEB, RHO, RHOA, RHOC, RHOD, RHOH, RHOU, RHOV, RIOX2, ROCK1, ROCK2, RPL22, RPS6KA2, RPS6KA3, RPS6KA6, RPSA, RRAD,
RRAS, RSF1, RUNDC3B, RUNX1, RUNX1T1, RUNX2, RXRA, S100A11, S100A7, S100A9, S100B, S100P, SACK1B, SCD, SCGB3A1, SDC1, SEMA3B, SERPINB5, SERTAD3, SETBP1, SH2B1, SH3BGRL, SHH, SIAH1, SIM2,
SIRPA, SIRT1, SIRT2, SIRT7, SIX1, SKI, SKP2, SLC12A2, SLC2A1, SLC2A3, SLC2A5, SLC3A2, SLC5A5, SLC9A1, SMAD4, SMAD7, SMARCB1, SMC3, SNAI1, SNAI2, SOCS1, SOCS3, SOD2, SOX2, SPARC,
SPN, SPP1, SPRR3, SPRY1, SPRY2, SPTA1, SRC, SRSF2, SRY, SS18, SSBP2, SSX2, ST14, ST2, ST6GAL1, STAG2, STAT1, STAT2, STAT3, STAT5A, STAT5B, STAT6, STK11, STRAP, SUZ12,
SYK, SYMPK, TACR1, TAL1, TARDBP, TBX5, TCEAL7, TCF3, TCF7L2, TCL1A, TEK, TERT, TET2, TFAP2A, TFF1, TFF2, TFPI2, TGFB1, TGFB2, THBD, THBS1, THOC1, THRB, TIAM1, TIMP2,
TLR4, TLR5, TMPRSS2, TNC, TNF, TNFRSF10A, TNFRSF11B, TNFRSF4, TNFSF13B, TNXB, TOB2, TOP2A, TP53, TP53INP1, TP63, TP73, TPT1, TPX2, TRAF2, TRAF3, TRAP1, TRIM29, TRIM37, TRPA1, TRPM8,
TRPS1, TRPV6, TRRAP, TSPY1, TUBB4B, TXN, TXNRD1, U2AF1, UBAP1, UBE2C, UBE3A, UBR4, UBR5, UCHL1, UCK2, USF2, USP11, USP17L2, USP18, USP19, USP37, USP9X, UXT, VAV2, VDR,
VEGFA, VHL, VIM, VTCN1, WFDC1, WNT1, WNT5A, WNT7A, WRN, WT1, WWOX, XCR1, XIAP, XPC, XYLT1, YAP1, YBX1, YES1, YY1, ZDHHC20, ZMYM2, ZNF217, ZNF423
